# ichthyosis, leukocyte vacuoles, alopecia, and sclerosing cholangitis

Organism: Homo sapiens
Source: Rat Genome Database disease ontology annotations
Evidence codes: EXP inferred from experiment; IAGP association of genotype and phenotype

Genes annotated directly (1):
- CLDN1 (claudin 1): EXP from CTD; IAGP from OMIM; IAGP PMID:15521008

Identifier: DOID:9007711
Synonyms: CLDN1-RELATED CONDITION; Ichthyosis-Sclerosing Cholangitis Syndrome; ILVASC; Neonatal Ichthyosis-Sclerosing Cholangitis Syndrome; Nisch syndrome
Parent terms: is a sclerosing cholangitis; is a ichthyosis; is a syndrome; is a leukocyte disease; is a alopecia
